# late endosome lumen

Organism: Caenorhabditis elegans
Source: Gene Ontology annotations
Aspect: cellular component
Evidence codes: IDA direct assay; IEA electronic annotation

The volume enclosed by the membrane of a late endosome.

Genes annotated directly (3):
- ilys-3 (Invertebrate-type lysozyme 3): located in, IDA PMID:27525822; IEA
- sorf-1 (Suppressor of organelle fusion 1): located in, IDA PMID:26783301
- sorf-2 (Suppressor of organelle fusion 2): located in, IDA PMID:26783301

Complexes and other annotated entities (1):
- Sorf-1-Sorf-2 complex: located in, IDA PMID:26783301

Identifier: GO:0031906
Parent terms: is a endosome lumen; part of late endosome
